# ATOH1 (atonal bHLH transcription factor 1)

Organism: Homo sapiens
Source: RegNetwork

Targets (3):
- HMGB1 (high mobility group box 1)
- MUC2 (mucin 2, oligomeric mucus/gel-forming)
- HES6 (hes family bHLH transcription factor 6)
